Organism: Mus musculus
Source: Gene Ontology annotations
Aspect: biological process
Evidence codes: IDA direct assay; IEA electronic annotation

Genes annotated directly (2):
- Gkn2 (gastrokine 2): acts upstream of or within, IDA PMID:32226647
- Nr3c1 (nuclear receptor subfamily 3, group C, member 1): acts upstream of or within, IDA PMID:32226647

Genes annotated directly: involved in, IEA (5):
Cad, Slit2, Slit3, Tat, Tdo2

Further genes annotated to more specific terms (1):
Klf9

GO term: response to cortisol
Any process that results in a change in state or activity of a cell or an organism (in terms of movement, secretion, enzyme production, gene expression, etc.) as a result of a cortisol stimulus. Cortisol is the major natural glucocorticoid synthesized in the zona fasciculata of the adrenal cortex; it affects the metabolism of glucose, protein, and fats and has appreciable mineralocorticoid activity. It also regulates the immune system and affects many other functions.
Identifier: GO:0051414
Synonyms: response to cortisol stimulus; response to hydrocortisone stimulus
Parent terms: is a response to glucocorticoid; is a response to alcohol; is a response to ketone
Child terms with annotated genes: cellular response to cortisol stimulus (1)
